Organism: Drosophila melanogaster
Source: Alliance of Genome Resources curated wild-type expression

Genes expressed here (1):
- Octbeta1R (Octopamine beta1 receptor): (adult stage, in situ reporter) PMID:32937130

Structure: adult posterior lateral protocerebrum-dorsal accessory calyx projection neuron
Adult neuron that receives input in the posterior lateral protocerebrum and has outputs in the dorsal accessory calyx, superior lateral protocerebrum and superior clamp (Li et al., 2020). It does not target the mushroom body ventral accessory calyx or main calyx (Li et al., 2020). There are approximately 13 of these cells per hemisphere, with their cell bodies close to the lateral horn (Li et al., 2020). They collectively provide substantial input to alpha/beta posterior Kenyon cells (Li et al., 2020).
Identifier: FBbt:00051252
Synonyms: PLPPN
Parent terms: is a supraesophageal ganglion neuron; is a adult CNS neuron
